common cold
Homo sapiens, Alliance of Genome Resources disease annotations

An upper respiratory tract disease which involves inflammation of the mucous membranes of the nose, throat, eyes, and eustachian tubes with watery then purulent discharge. This is an acute contagious disease caused by rhinoviruses, human parainfluenza viruses, human respiratory syncytial virus, influenza viruses, adenoviruses, enteroviruses, or metapneumovirus.

Identifier: DOID:10459
Synonyms: acute coryza; acute nasopharyngitis; acute rhinitis; Acute viral rhinopharyngitis; Catarrh; Catarrhs
Parent terms: is a Enterovirus Infections; is a Respiratory Tract Infections; is a upper respiratory tract disease
Evidence codes: IDA direct assay; IEP expression pattern

Associated genes (16):
- ALOX5 (arachidonate 5-lipoxygenase): marker, IEP PMID:11865407
- ALOX5AP (arachidonate 5-lipoxygenase activating protein): marker, IEP PMID:11865407
- CX3CL1 (C-X3-C motif chemokine ligand 1): implicated, IDA PMID:20696083
- CXCL1 (C-X-C motif chemokine ligand 1): marker, IEP PMID:20395558
- CXCL10 (C-X-C motif chemokine ligand 10): marker, IEP PMID:15764644
- CXCL5 (C-X-C motif chemokine ligand 5): marker, IEP PMID:12751040
- CXCL8 (C-X-C motif chemokine ligand 8): marker, IEP PMID:28343401
- DEFB4A (defensin beta 4A): marker, IEP PMID:15034083
- IFNA2 (interferon alpha 2): implicated, IDA PMID:6381610
- IL10 (interleukin 10): implicated, IDA PMID:20696083
- IL1A (interleukin 1 alpha): marker, IEP PMID:10358201
- IL1B (interleukin 1 beta): marker, IEP PMID:7734976
- IL1RN (interleukin 1 receptor antagonist): implicated, IDA PMID:18279051 | marker, IEP PMID:10358201
- IL33 (interleukin 33): marker, IEP PMID:28471975
- PRDX5 (peroxiredoxin 5): marker, IEP PMID:18219526
- TSLP (thymic stromal lymphopoietin): marker, IEP PMID:28471975
